Organism: Mus musculus
Source: Gene Ontology annotations
Aspect: molecular function
Evidence codes: IBA biological aspect of ancestor; IDA direct assay; IEA electronic annotation; IMP mutant phenotype; ISO sequence orthology; TAS traceable author statement

Genes annotated directly (8):
- Gpr88 (G-protein coupled receptor 88): enables, IMP PMID:26188600
- Myo5a (myosin VA): enables, IDA PMID:11706052; IEA; ISO
- Myl6 (myosin, light polypeptide 6, alkali, smooth muscle and non-muscle): enables, TAS PMID:2304459; IEA
- Myh11 (myosin, heavy polypeptide 11, smooth muscle): enables, IMP PMID:10854329; IEA
- Myo1g (myosin IG): enables, TAS PMID:25083865; IEA
- Pin1 (peptidyl-prolyl cis/trans isomerase, NIMA-interacting 1): enables, IMP PMID:22645310
- Myl3 (myosin, light polypeptide 3): enables, IBA; ISO; IEA
- Myl6b (myosin, light polypeptide 6B): enables, TAS PMID:2304459; IEA

Genes annotated directly: enables, IEA; ISO (4):
Myo1b Myo7a Kif18b Myo9b

Genes annotated directly: enables, IEA (39):
- Myo5b (myosin VB)
- Myo19 (myosin XIX)
- Myo9a (myosin IXa)
- Myo7b (myosin VIIB)
- Myo16 (myosin XVI)
- Myh7b (myosin, heavy chain 7B, cardiac muscle, beta)
- Myh13 (myosin, heavy polypeptide 13, skeletal muscle)
- Kif19b (kinesin family member 19B)
- Myh7 (myosin, heavy polypeptide 7, cardiac muscle, beta)
- Myo1a (myosin IA)
- Myh3 (myosin, heavy polypeptide 3, skeletal muscle, embryonic)
- Myo1e (myosin IE)
- Myo1d (myosin ID)
- Myo18b (myosin XVIIIb)
- Myh9 (myosin, heavy polypeptide 9, non-muscle)
- Myh15 (myosin, heavy chain 15)
- Myo15b (myosin XVB)
- Myo10 (myosin X)
- Myo5c (myosin VC)
- Myo3a (myosin IIIA)
- Kifc5b (kinesin family member C5B)
- Myh4 (myosin, heavy polypeptide 4, skeletal muscle)
- Myo1f (myosin IF)
- Myh2 (myosin, heavy polypeptide 2, skeletal muscle, adult)
- Myh8 (myosin, heavy polypeptide 8, skeletal muscle, perinatal)
- Myo3b (myosin IIIB)
- Myo1h (myosin 1H)
- Kif6 (kinesin family member 6)
- Kif13b (kinesin family member 13B)
- Myh14 (myosin, heavy polypeptide 14)
- Myo1c (myosin IC)
- Myh10 (myosin, heavy polypeptide 10, non-muscle)
- Myh1 (myosin, heavy polypeptide 1, skeletal muscle, adult)
- Myl4 (myosin, light polypeptide 4)
- Kif15 (kinesin family member 15)
- Myl1 (myosin, light polypeptide 1)
- Myo6 (myosin VI)
- Myo15a (myosin XVA)
- Myh6 (myosin, heavy polypeptide 6, cardiac muscle, alpha)

Further genes annotated to more specific terms (61):
Actc1 Cenpe Dnah1 Dnah10 Dnah11 Dnah12 Dnah14 Dnah17 Dnah2 Dnah3 Dnah5 Dnah6 Dnah7a Dnah7b Dnah7c Dnah8 Dnah9 Dnai2 Dnhd1 Dync1h1 Dync1i1 Dync1li1 Dync2h1 Kif11 Kif12
Kif13a Kif14 Kif16b Kif17 Kif18a Kif19a Kif1a Kif1b Kif1c Kif20a Kif20b Kif21a Kif21b Kif22 Kif23 Kif24 Kif26b Kif27 Kif28 Kif2a Kif2b Kif2c Kif3a Kif3b Kif3c
Kif4 Kif5a Kif5b Kif5c Kif7 Kif9 Kifc1 Kifc2 Kifc3 Stard9 Tnnt2

GO term: cytoskeletal motor activity
Generation of force resulting in movement, for example along a microfilament or microtubule, or in torque resulting in membrane scission or rotation of a flagellum. The energy required is obtained either from the hydrolysis of a nucleoside triphosphate or by an electrochemical proton gradient (proton-motive force).
Identifier: GO:0003774
Parent terms: is a molecular_function
Child terms with annotated genes: microfilament motor activity (40); microtubule motor activity (65)
